# axon regeneration at neuromuscular junction

Organism: Danio rerio
Source: Gene Ontology annotations
Aspect: biological process
Evidence codes: IMP mutant phenotype

The regrowth of axons following their loss or damage at the neuromuscular junction. Motor axons regenerate after injury and they form neuro-muscular junctions with skeletal myofibers similar to normal ones.

Genes annotated directly (1):
- tncb (tenascin Cb): acts upstream of or within, IMP PMID:21443931

Identifier: GO:0014814
Parent terms: is a axon regeneration
